Leiomyosarcoma, Myxoid
Homo sapiens, Harmonizome dataset DisGeNET Gene-Disease Associations

Link: https://www.disgenet.org/browser/0/1/0/C0205816
Set type: disease
Association: gene-disease associations curated from genetic association studies
Measurement: genetic association by data aggregation from genome-wide association and other genetic association studies

Genes (13):
PTGS2, USP18, HMGA2, DMD, ZC3H7B, BCOR, ALK, HMGA1, CDKN2A, CSF3, IMP3, TP53, PLAG1
